Organism: Homo sapiens
Source: Enrichr library GeDiPNet 2023
Set type: genes associated with a disease
Resource: http://gedipnet.bicnirrh.res.in/

Genes (168):
ABL1, ABTB3, ACOT1, ADAMTS17, AHR, ANXA2, ANXA4, ANXA7, APC, APCS, ASH1L, ASNS, ATF3, ATP7B, BAP1, BRAF, BRCA1, BRCA2, CC2D2A, CCDC134, CCND1, CCNH, CCR4, CDKN1B, CDKN2A,
CGREF1, CHN2, CIDEA, CLSTN2, CPT1B, CRABP1, CSF2, CSF3, CTNNB1, CYP2E1, DACT2, DCD, DDX54, DICER1, DIS3L2, DPP10, EFNB2, EGLN3, ESM1, ESR1, EXOSC2, FHIT, FLCN, FOSB, FST,
GADL1, GJB1, GNMT, GPC3, GPX2, GPX3, GRIK2, GSTM1, H19, HBB, HCFC1, HEBP2, HERC3, HGF, HIGD2A, HMOX1, HRAS, HSDL2, HULC, IFNA1, IFT88, IGF2, IL12A, IL12B, IL2,
INPP5E, ITIH1, JUN, KRAS, KRT18, KRT8, LARGE1, LINGO2, LTF, MACIR, MACROD2, MALAT1, MAPK14, MIR29A, MLH1, MSH2, MSH6, MYC, MYO5B, NAB2, NAT2, NCOR1, NDRG1, NEAT1, NFE2L2,
NOP16, NR1H4, NR1I3, NUDCD3, NUDT7, OAT, PALB2, PALLD, PDRG1, PHGDH, PLS1, POU6F2, PPARA, PPARG, PRICKLE2, PRKCE, PSMA4, PTER, PTPRO, RAF1, RELA, REST, RPGRIP1L, RTP3, SCD,
SERPINE1, SIX3, SLC11A2, SLC2A1, SLC38A9, SLC40A1, SMAD4, SMPD1, SNHG11, SNX10, SPATA21, SRMS, STAC3, STAT3, STAT6, TCF4, TERT, TGFA, TMEM132D, TMEM67, TNF, TNFSF10, TNK2, TOP1, TOP2A,
TOX3, TP53, TRIM28, TRIO, TRIP13, TRMT11, TTC39A, TTLL9, UGDH, WDR17, WSCD1, WT1, XPA, XPC, YIF1A, ZDHHC2, ZFTA, ZSCAN22

Set: Liver Neoplasms
